Factor: BRD2 (bromodomain containing 2) (part 7 of 9)
Species: Homo sapiens
Database: GTRD 20.06
Method: at least one ChIP-seq meta-cluster of the factor in the promoter, -1000 to +100 bp from the transcription start site

Bound genes, continued:
DCXR-DT, LOC101928893, GALNT12, AC145285.3, EPHA5-AS1, TANGO2, PTPRC, TDP1, MGAT2, GTF3C6, BACE2, MIR4269, SPRED3, MARCHF5, AC239800.2, MCM3AP, AMN1-AS1, TMOD3, MATN4, ENSG00000258590, C14orf132, ENSG00000226964, CAV2, ENSG00000228782, WASHC2C,
EDRF1-DT, AL606491.1, ATG3, ENSG00000229922, LMNTD2, SLC25A11, SRSF6, C4orf36, KCNK1, PPIL3, COIL, ALDH4A1, PTGFR, AL031118.1, SMIM31, ARF6, MEG3, CYP17A1, UNC119, DDX24, FHIP2A, RRP12, DIO3, RNA5SP46, AS3MT,
SIL1, LOC105372126, ENSG00000238755, MYO10, RTRAF, ABCC4, ENSG00000224167, IFT27, FAM21EP, LOC124900193, ENSG00000199927, ENSG00000272282, MTND4P24, SLC9A4, EGOT, ENSG00000259288, LINC00112, ALOX12B, CST9LP2, NEPRO-AS1, AC010735.2, BTN2A1, AC009812.1, MRPL12, AL138995.1,
RIN3, DAND5, LBX1-AS1, ENSG00000230005, KRT8P12, ENSG00000141858, LOC105378305, LDLRAD4, AC026785.3, URGCP, NOX5, ARL16, DELE1, EIF1P4, JPT1, UXS1, TNNC2, RHOV, HOXD8, ENSG00000254244, GNL2, AL118522.1, TRAJ57, TMTC1, ENSG00000258941,
ARNT, CCDC125, SESN3, YBX1P7, NFIA, PTX4, DUSP7, CLUL1, SNTG2, RNU6-1196P, OR7E14P, SCG3, ENSG00000272145, PLA2G12A, KRTAP4-16, HYAL1, LOC124902101, ENSG00000169084, ENSG00000247735, PTOV1, DUSP16, DNAJA2-DT, SLC41A2, PLAU, FRAT2,
IRAK1, IRX2, ENSG00000235084, ENSG00000225981, PPCS, AC007780.1, OAZ3, AC126755.3, SCUBE1-AS1, Z82214.1, RAE1, PTGES3, PSMD4, SLC7A9, ZNF394, CSNK1E, ZDHHC23, PRDM8, RBMS3, DAO, ARHGAP19-SLIT1, GHRHR, LAMTOR2, LINC02817, ENSG00000270705,
NXT2, WNK4, FKBP1B, OR52V1P, TCERG1, AC020913.3, NBEAP4, PRSS35, TMCC1-DT, ZMYM3, B3GALT1-AS1, RNU2-50P, HEBP2, LRRC57, ST6GALNAC6, ENSG00000254104, ZNF2, MBL1P, LINC03046, SAMD7, ENSG00000231533, ENSG00000226862, NFKBIZ, ARFGEF1, PSMC2,
ENSG00000250622, FCRLA, TWSG1-DT, BAZ1B, PKMP3, CA5BP1, ETV2, ENSG00000257364, ANKRD24, LINC02683, AC241644.3, DSG1-AS1, MIR3976HG, TPRG1, LOC105369167, PAIP2, GCA, ENSG00000258036, GPRC5B, LINC00506, AC011352.3, ENSG00000257818, HERC4, SHQ1, REST,
TMEM263, AC026202.3, BRICD5, KLHDC8A, AL590666.3, MS4A6E, SLPI, AL365181.4, P2RY6, ARID3A, PCDH12, HSCB, TYW1, AC099508.1, STOX2, ANKHD1, ENSG00000236763, LOC124903852, UFM1, CADM1-AS1, ENSG00000279689, WDHD1, ENSG00000204685, CAPNS1, NQO2,
LINC02356, EPIC1, SANBR, AC006581.1, IMMP1L, SLC25A48, FOXP1, ECM1, FAM107B, PRKG2-AS1, MT-CO3, ENSG00000261672, ABCF2, ENSG00000245904, LINC01414, AP000911.1, LINC00922, ZFPM2, RNU1-108P, PID1, SARS1, AC243967.3, SPINK9, SPI1, AFF1,
AL513314.2, C9orf72, KLHL35, CHPF, AKR1E2, MAP2K1, SFTA1P, LMTK1, ZNF649-AS1, CCDC51, ARHGEF38-IT1, AP001107.3, HAMP, FTH1P2, GLP2R, AHNAK2, RNU6-1177P, ENSG00000266373, ENSG00000271576, DIAPH3, SOX8, MOBP, PAX6, ENSG00000266202, LACTB,
FKBP15, Z98884.1, TEX9, MED15P9, DYNC1LI1, ENSG00000260565, ENSG00000111780, RGL3, AC100835.1, GSTO1, ST8SIA5, GRK3, TRIM62, GLIPR2, ENSG00000251550, RPS6KC1, KICS2, SMG1P5, GGT7, TMEM108, AC092747.4, TIMP1, APLN, SFRP4, ENSG00000227133,
AC011466.1, NOL9, PSG8-AS1, COPZ2, ENSG00000258446, AC069185.1, DGKI, OXCT1, B3GNT8, ZNF687-AS1, AP2A2, MIR6821, AC008875.1, CFAP184, CUL5, F8, AC117383.1, DLEU2, EDC3, SPINK13, NUCLEOLIN, AC004522.3, GRIK1-AS3, HELB, CARF,
LY6S-AS1, LRRC32, DIS3L2, ST3GAL4, RIBC1, POLE3, AC092168.2, MAP10, IGLV1-36, LGALS7B, PFKFB4, ICAM1, RBMXL1, SNHG19, TMEM18, PALLD, ENSG00000228323, ENSG00000274491, RARS1, ENSG00000241529, SFTA2, AP003068.1, RPL21P78, SNORD101, CFAP44,
BCL7A, AL390294.1, AC073283.1, ZNF521, NBPF12, ZNF781, MKRN3, HMMR, DDC-AS1, LINC00619, LINC02669, LOC124903398, ZFAND2A-DT, C20orf203, ENSG00000249359, SPINT1, NOL4L, MIR5588, NTRK2, LINC02864, MYBBP1A, RBM27-POU4F3, SUMO2P19, AMH, ENSG00000237298,
RSPH14, ENSG00000204352, ZBTB10, DTWD2, LINC02076, NPM1P30, UHMK1, POGLUT3, B3GALNT1, GOLGB1, ZNF589, TRIM6-TRIM34, LINC02029, MIR4689, RP1, PLTP, ENSG00000280335, ZSCAN9, SNX5, ACSM6, PIGL, PEX1, SLC45A1, ENSG00000281126, SMS,
MIR4437, DHRS4L1, ONECUT1, FRMPD4, SCART1, ENSG00000203706, STXBP5L, ADGRL1, RANGRF, SEMA3B, ENSG00000283251, TIMM8B, DBT, STK36, ALCAM, MROH5, RRN3P1, ENSG00000225098, MT-RNR2, FHL1, SWI5, RPA1, PLEKHJ1, RNF182, ZDHHC9,
ENSG00000262067, ENSG00000257878, SKI, TAF1C, TIMM9, MOXD1, TRA2B, PLEKHB1, ENSG00000255992, MIR6795, TFPI, AL391869.1, AC005632.3, GMPR2, NPM3, ENSG00000262583, PCDHGC3, RNF141, NDUFV1-DT, LINC01192, AC008763.1, PPAN, PVR, SLC6A9, TANC1,
B4GALNT4, USHBP1, MTCH1, ZNF334, LOC105370802, TM4SF1, SRRT, ENSG00000219532, FZD10, AC087257.1, AC126177.3, AC084035.1, AL391262.1, SEC11C, ZNF251, MIR3165, CETN3-AS1, GPHN, INSIG1-DT, RGS9BP, MELK, LRRC58, GASK1B, DPY19L4, ZHX2,
EPS8L3, RN7SL68P, MIR3681HG, EZR, ZCCHC2, NDUFB3, KIFC3, LOC124904522, TTLL10, DRC9, CMC2, RNU6-826P, SUGP2, IGKC, NECAP1, SLC13A5, LRRC78P, ENSG00000259477, PNKP, FLNC-AS1, PNPLA7, WEE1, AL512310.9, CETN3, LIN7C,
NR2C1, NKX2-1, ENSG00000280222, UTS2B, ELF2, STAT5B, TCOF1, FBXO8, STARD6, ZNF211, AL590714.1, EFCAB12, RNU6-933P, KRT18P38, AC009041.4, ENSG00000279983, AC104564.5, ENSG00000232104, TOMM7, SEPSECS, KRTAP4-7, LRGUK, ENSG00000233396, LINC01229, PHYKPL,
ENSG00000236068, TRAK2, CYP2J2, ACTRT3, ENSG00000250222, ENSG00000178130, LGR4, TRGJ1, RTN1, ENSG00000272195, ADAR, EIF3K, ENSG00000188002, PCDHB18P, UGT2B7, BX255923.1, BTG3, TRIR, ITPK1, PRKD2, ENSG00000267082, H1-2, ZFY, ENSG00000268148, HOTAIR,
DNAJC4, H4C11, SLC30A5, AL160004.1, OVCA2, TOGARAM1, RBL1, ENSG00000264189, KCNF1, ZNF177, ENSG00000234784, MRNIP-DT, ZFHX3-AS1, ENSG00000251131, BRWD1P3, AC211476.2, RPS2P51, KHDC1, TRIM32, RAB29, DDB1, CEACAM22P, KYAT3, AP003419.3, ENSG00000249743,
TENT5D, SLC25A36P1, ENSG00000263503, AC112236.2, SUSD1, GSKIP, GOT1-DT, LINC00941, LOC102724877, STAC2, H3-3A, EXOSC10, ING1, AC022098.4, LINC01990, HOXA5, SMIM30, AC068205.2, TRAC, NIBAN1, NGF, GLDC, SERTAD4, B3GNT5, ARHGEF4,
AL512444.1, GLOD4, ENSG00000257327, ART3, YBEY, CRACD, MIR4740, AC107072.1, LDLRAD4-AS1, MSX2, ENSG00000261553, HSDL2, PITPNM2, RTL8C, LINC01776, AC005154.3, CPED1, CFLAR-AS1, RPS27A, RASGRP4, BIVM, APOBEC3C, MCTP1, CYP4A44P, ENSG00000260249,
DLK1, CORO7-PAM16, SIX1, LRRC37A5P, SMPD2, AP003119.3, PCDH17, LCN2, SEC23B, FDX2, AC125611.3, ALKBH1, RPGR, MAJIN, ZDHHC4, LINC00523, LOC100507250, MIR5695, PKD1L2, YPEL2, NEU3, ENSG00000258748, AL160408.2, POLR1B, RRP1,
HABP2, AC011509.2, TM2D2, ENSG00000279708, AL592164.1, SIPA1L1-AS1, VILL, Z96074.1, ENSG00000261215, ENSG00000276685, AMIGO1, PM20D2, VAPA, ENSG00000226243, TNK2, TRPM2, NEGR1, COXFA4, RN7SKP134, SH2B2, IFNAR1, APEX1, LINC02366, ANKRD10, HOXB-AS4,
ISLR2, DNAJA2, IQCB1, AC012464.2, MYC, CBL, RNF26, POGZ, THOC2, MIR642B, AKAP5, TAFAZZIN, CHRM1-AS1, SUPT7L, GPLD1, TNNT1, EPG5, IKBKE, BTK, BBLN, HOXB3, LMCD1, MIR99AHG, LOC102467226, GINS3,
LINC01777, MAPRE1, ENSG00000229334, LTB4R, NHLRC4, MRPS6, AURKA, RP1L1, LNX1, MICU1, HSPE1-MOB4, LINC02453, COX4I1, AC016831.1, ZNF30, MIR3171, LOC124900555, ATF6B, AP3M2, ENSG00000155070, RSU1, RPL29, ENSG00000236858, LINC02307, PSG4,
ENSG00000228702, KRT10, SNORD115-21, MIR1285-2, KRT8, SHISA8, MTUS1, MIR6781, SLC30A8, F2RL3, COX20, RN7SKP210, SLC4A9, PDE7A, GPER1, TACSTD2, NFYB, HUWE1, UPK2, PPP1R36, C1orf220, ENSG00000248926, UPF2, ULK4P2, AL121852.1,
ENSG00000220483, NLE1, PDE1B, MIR3180-5, PLIN5, SBK2, NRARP, CDADC1, UNC93B1, KCMF1, IL21R, TRAV9-2, ZC2HC1A, RNVU1-7, PDGFRB, PANO1, POLA2, ITPRIPL1, H2BC18, SORBS2, HSH2D, ENSG00000140650, VAMP8, AL356859.1, POMT1,
DOCK4, HIBCH, N4BP2L1, AC005785.1, PLXNC1, NSUN3, DDX39BP2, TMEM51, ENSG00000250115, ZNRF3-AS1, OR7E23P, TMEM243, RASGRP1, ANKEF1, SALL1, ROS1, PRKAR1B-AS1, MTERF2, ANKRD18B, CD164L2, ROBO3, DR1, SETBP1-DT, TMEM100, AC027277.2,
BAG3, ERLEC1, TRAV13-1, LINC01638, AC008549.2, PSMB3, CFTRP2, CBR3-AS1, AC023137.1, PEG3, ENSG00000274730, SSBP2, TOPAZ1, IL18R1, RAVER2, CCDC122, ZNF641, S1PR5, PRSS56, DYRK4, MED31, MIR6860, USP30, RBP4, ZFHX2,
WDR74, DHX36, AGPS, MARCHF6-DT, INA, PPP1R9A, MMADHC, ENSG00000257376, DISP2, PRKCSH, SLA, ENSG00000213711, RPS10, LOC124907880, SPN, ENSG00000177418, MIR638, MRPL52, CSNK1G3, GHDC, SH3PXD2A, SLAMF9, UBXN8, YY1, MIR8078,
LOC124900375, ZNF385D, POLQ, EIF3M, GNPDA2, KIF3B, RN7SL34P, LBH, TAL1, MRPL36, SLC38A10, AC145285.2, SH3BP1, SNRNP35, LOC105369187, DSE, MTHFD1L, ACO1, MKRN7P, FBXO32, MTARC2, ENSG00000273255, SYT3, GTF2B, ENSG00000254670,
RAB3GAP2, AC008667.4, ENSG00000268744, ENSG00000228589, PEAK3, ENSG00000250129, ENSG00000228960, B3GNT4, DCXR, TCF3, IP6K2, KISS1R, CALHM6, ANGPTL2, LOC124904546, ERICH5, MT1M, AC092112.1, OR10J6P, NOCT, CMYA5, PCYOX1, GEMIN8, BRI3BP, ZNF778,
UBXN10-AS1, AKAP8, TMSB15A, EFR3A, LOC124900886, SLC14A2, G3BP1, AC010976.1, TMEM258, LINC01547, RPL36AP26, ENSG00000261595, LOX, ZNHIT1, ENSG00000236021, LINC00460, ARL11, MOCS1, FBXW8, LINC01143, GLB1, HOXB9, LINC02093, ENSG00000233275, DAD1,
ENSG00000242147, C1orf74, RNU7-1, DPH7, GABARAPL2, PAFAH1B2, DNAJB1, PQBP1, E2F5, DOK4, LOC102723701, KMT2A, GORAB-AS1, TAF15, VEZF1, KIF27, RBMS2, ENSG00000227765, PLXNB3, AL031733.2, CCNL2, LAPTM4A, ENSG00000255508, UBE2R2, ABITRAM,
LY75-CD302, TET2, MOB2, TAF13, NCBP1, CIBAR1-DT, ENSG00000266955, ENSG00000249427, AC024267.6, FZD6, POU3F1, POU2F1, TPP2, ENSG00000119812, PCSK1, ARHGEF19, ENSG00000215105, PAQR9, ENSG00000244479, LINC02281, HLTF, ENSG00000228169, SNORD115-31, POTEF, PTPRD-AS1,
FUT4, MIR3185, RNA5SP456, ITFG2-AS1, AC008764.6, HS3ST5, PSMD7, CBLN2, NDUFA2, ENSG00000234476, CCS, HSD17B11, LOC124904890, ENSG00000258633, CEMIP, DYNLL1, IQCK, YEATS4, LOC124905170, LCP2, SCYL2, CCNG2, AC019349.1, ALG1, NAE1,
ESRP1, CLCF1, PTCH1, COPS5, GNAL, IFFO2, TMEM102, NFE2L1-DT, ENSG00000242759, TAX1BP1-AS1, ENSG00000156273, CCDC8, STUB1, CCT8, C1orf50, HMGB3, ZNF808, SLC25A42, RAB11FIP2, HPSE, COPB2, AC145124.1, GFUS, FGF2, INTS10,
TIALD, FAM86B2-DT, PICART1, POU6F2, TECPR1, ENSG00000267733, SLC25A6, FNTB, ENSG00000246560, EPAS1, BCL11A, SNORD1C, SNORD43, LINC03100, AL138767.1, ENSG00000275386, CSRNP1, IGSF9B, TLL1, GOPC, PDZD8, VCF2, GFER, AC011445.2, AC005625.1,
CCDC88B, ZWINT, SSU72-AS1, MYBL2, C19orf48P, ENSG00000158747, C22orf23, ENSG00000265008, hsa-mir-423, GBGT1, SNORA73B, GGN, LINC03133, CATSPERD, ASGR1, CSNK2A2, TMEM185A, AC073050.1, LOC100533997, DYNLT2, GAS2L1P2, ADAMTS12, ZNF114, APBB1IP, WDR41,
IL6-AS1, AL359962.1, MS4A18, ZNF606, NDE1, COX8A, ZNF41, CBLB, AL034376.2, AC022596.2, TPD52L2, PRKCH, PICK1, MTND2P29, CD33, ENSG00000279140, NRIP1, DPH5, PAX8, HLA-A, SPC25, AC062015.1, ENSG00000186493, WDR26, INTS6L,
PLAA, SDHB, OR7E25P, TRBJ2-2P, NHLRC3, ENSG00000231770, ENPP4, AC133106.1, EFTUD2, ENSG00000276087, ENSG00000274562, SS18, ZCCHC4, NAA10, CCDC28A, ANHX, ENSG00000139323, VASH2, ZNF559-ZNF177, SKAP1, DENND5B-AS1, DDX10, KLF8, AC009269.3, SEH1L,
KIAA1328, CCNYL2, RN7SL387P, C1orf52, NFKBID, CEBPZOS, BYSL, AL391834.1, TAB1, GPX5, ENSG00000233868, PTPN4, KRTAP10-2, FAIM2, SLC12A6, MEIS2, RTF1, NAGS, KBTBD11-OT1, AC008063.2, SLC6A4, KNDC1, LOC105372187, PCDHGA6, MYSM1,
AC073316.1, TIGD7, QARS1, LINC02015, ENSG00000164053, DUOXA1, R3HCC1, HSP90AA1, CASP4, SLC29A4, BRSK2, ENSG00000272431, FYTTD1, PTGR3, RNU6-363P, PNCK, ENSG00000259786, AC009159.2, PCYT1A, LINC02321, HOXD11, PHTF1, ENSG00000197536, ROCK1, AC090587.2,
PGM1, LINC02955, FAM161A, SALL3, SRP14P5, PTGES2-DT, ENSG00000280744, WNT9A, ADRA2C, ENSG00000283277, OR5AP2, TAF6L, ENSG00000271991, ENSG00000225880, NIN, TPD52, GRAMD4, TCEA1, FER1L5, ENSG00000225979, SEMA4B, PHC2, ENSG00000172014, LINC00473, RPL36A,
INSYN2A, PKP2, CRYBA2, AIMP1, LINC02328, ENSG00000272762, ENSG00000258881, PEBP4, ENSG00000237955, VTI1B, ARHGEF4-AS1, MRPL55, AC074031.1, TFF3, LOC283299, MREG, ZNF491, SLC4A10, DNM1, TMEM59, ENOX1, FIBP, LYSET, ARIH2, ENSG00000260927,
TTC6, CLDND1, PCED1B, ENSG00000279660, CHD9, ICAM4, PHLDB1, CHERP, AC244034.2, ENSG00000276538, DMAC1, PTPRK, RAB31, STRN3, RAD54B, DNAAF6, TLR3, DISC1, ENSG00000238150, RNU6-1234P, OLIG2, METTL15, ZNF689, PPOX, ENSG00000272752,
AC009093.6, ENSG00000233491, FLJ46284, NUP214, ABCA6, SON, FAM228B, CATSPER1, ANK3, SLCO5A1-AS1, EPHA6, AKR7A2, AC044849.1, AC015878.2, THAP9-AS1, PCK2, ENSG00000250344, DNTTIP2, ENSG00000236562, LARP4B-DT, LINC01600, TRAPPC11, CLN5, SLC12A2, RPL7L1P21,
TMA7, AC006547.2, SEC61A1, NFKBIA, TAPBPL, CFAP36, NBAS, ZBED8L, HARS1, RPL28, POLR3B, BARX1, ENSG00000145391, GALNT1, ITGB1BP1, RNU6-170P, AC069148.1, VPS51P18, AC010504.1, ITPKC, ENSG00000225302, LHFPL4, TMEM141, LOC105377155, ZNF234,
TAC1, NOTCH3, ENSG00000248461, LINC01779, AC108751.4, SPHK2, RFC2, GDA, HMGCR, USP31, LINC00690, SCMH1, TAFA2, CELF5, PADI2, FAM25A, OTP, NFYA, LOC105378482, VAX1, CGREF1, RIC1, LINC02482, ENSG00000259354, ENSG00000259235,
RAB34, AC008555.1, AL513314.1, INSYN1, ARMCX3, KIF23, BEND7, MAP7D3, PPIAP63, RSAD1, ENSG00000253348, NAV2-AS4, MIR6806, AP000721.2, SYPL2, MIR3157, AGO1, ENSG00000213376, HELT, CEP192P1, ENSG00000261242, MIR5689HG, TENM2, MIR203A, MED25,
POU4F1, ENSG00000253258, MYADM, ETV4, AC137630.3, TUBE1, AC091045.1, TRIM2, PLAGL2, UCP2, CEACAM1, COLCA1, ZBTB47, NUP188, LOC124900399, URB1, AC015912.3, ENSG00000278334, PTPN22, ENSG00000276386, STAG3, OOEP, LRRC37A7P, SLC4A5, MIR4258,
MIB2, HIGD1A, FCSK, AXL, HMGN1P6, MIR4513, HSD17B1-AS1, CCAR2, TSTD2, GXYLT2, MAP2, PTPRG-AS1, ENSG00000283299, PRELID3B, CAPRIN1, EID2B, GRASLND, NCOA5, ITK, AC109464.2, WIF1, FAM86C2P, ENSG00000280177, SERAC1, ENSG00000270411,
DDX43P3, PPARD, ELMOD1, MAGEE1, ACSL3, MED23, AC124067.4, UBE2C, ENSG00000262619, AL109811.4, COG8, LOXL1-AS1, COBL, HOGA1, DLX2, GGT1, AGO4, HS2ST1, TMEM101, TFF1, ENSG00000225046, ATP6V1H, RAB7B, IQSEC1, TNRC6A,
ZNF467, GABRE, AC027088.1, OSGEP, SEM1, MANBA, ITPKA, RPS29, ENSG00000230084, RNA5SP60, DPPA3P6, LUCAT1, TENT4B, LOC100287290, UBR4, UQCRH, MALSU1, SLC16A1, DLG4, CSGALNACT1-AS1, SETBP1, TACO1, ENSG00000237797, ENSG00000272710, HAP1,
LINC00933, ENSG00000270562, ISCU, SLC27A2, IKZF3, LINC00330, ENSG00000257839, DHX58, DENR, ARL4C, AC064805.1, SOD1, SIRT1, MIR4497, ZFP42, CLDN6, ENSG00000122043, LOC124905271, SFTPC, CPNE5, PCDHGB7, AC017104.1, THOC1, DOCK8, AC073314.1,
ZFAND3, LOC124901508, ENSG00000222439, AC093702.1, CYP1B1-AS1, C2orf78, ATAT1, KIF3A, CPA1, RARG, ATP5ME, GRIN1, ZNF767P, RNF213-AS1, SETD3, ERI3, EXD1, ENSG00000267552, CARTPT, MYO3B-AS1, ENSG00000282836, HEATR4, ZNF595, DSCC1, OR1X5P,
SARS2, CREB5, LOC124903587, ZNF436, ICA1L, SUCLA2-AS1, SLFN13, ENSG00000237352, LOC101929657, SSPN, TAP2, CFAP206, COL28A1, RBM19, LRRIQ3, IFT46, TULP2, AC092468.1, SMYD3, HGS, CALCA, AP4E1, FUNDC2, AC005944.1, HTR7P1,
AC064807.3, UBE2L5, HSD3B1, DDX3X, COX6A1, ENSG00000261635, PCSK6-AS1, RBM14, CCDC178, FLCN, ROBO2, VGLL2, AC073896.4, ENSG00000251604, EDF1, BATF3, C1orf167, RASGEF1C, CAST, IGHD5-12, ENSG00000184906, AC078802.1, IGLV2-11, ARF5, TFDP2,
IDO1, YWHAG, IGHD, SHANK1, AL158151.3, NPM1, MPZL1, MT-CO2, LINC01460, CUL4A, AP000894.3, IRAK1BP1, ZC3H12A, LNC-RHL1, PDE3A, C3orf52, B3GNT3, AC008592.4, ATL1, AC010198.1, PRKAG3, HIST2H3PS2, ENSG00000272277, LINC02202, MIR204,
MIR1915, RPRD2, EPM2A-DT, FES, CIPC, LOC105374796, N4BP3, TMEM179B, ENSG00000223475, MCHR2-AS1, LINC01968, IGLVV-66, ENSG00000271810, PEX7, GAR1-DT, MIS12, LUC7L2, RHCE, DNAAF4-CCPG1, AKR1C3, ENSG00000283151, SMYD2, MAPK8IP3-AS1, LRIG2-DT, PRR14L,
SLC9B1, EEF1A1, INTS1, ENSG00000232702, LOC105373496, ENSG00000273299, WDR89, COPS9, AC128709.3, CLN6, ULK4, REX1BD, LOC93429, PIP4K2A, AL590705.1, HOXB5, LINC02613, ENSG00000227175, ZBED3-AS1, ZNF283, ERV3-1, ZNF880, USP5, BCL2L11, ENSG00000276958,
DOCK1, HENMT1, LINC02475, ENSG00000213332, SERPINH1, ENSG00000257252, ENSG00000259746, NDUFS5, NINL, ENSG00000280167, RNU6-218P, SNTG2-AS1, MRPL13, CUTALP, ENSG00000280196, AC131235.3, LOC124900316, AC093278.2, DUS4L, COQ7, GPATCH2, RNF32, MSRB3, CLN3, SMCO4,
SMIM20, GPR158, AL441943.1, MTCL2, ENSG00000279979, LINC01609, MPHOSPH6, USP22, ENSG00000255627, LAMA5, FZD5, VGF, AC012358.3, SDK2, VASH1, RABGEF1, LOC124902769, SIAH1, ENSG00000253919, USP10, ENSG00000278922, ZNF271P, LINC01858, RPL9, ENSG00000267530,
TEX19, SOCS7, PCDHB5, SAMM50, COA6, CHD5, GAPDHP16, KDM2A, ADAMTS7, PAFAH1B3, AC005013.1, CARD11, ARB2A, ENSG00000253882, TRMT2A, LOC101927018, ENSG00000266648, ZDHHC24, KLF4, TBC1D3P7, AC027045.2, ATAD1, EPX, TP53, ATP8B3,
MALRD1, FAM169BP, AFG1L, TMEM161B, SPRY4, LINC02790, PGM5P2, RNU5B-1, KIFAP3, AC079598.1, ARHGAP31, SMARCC1, MTFP1, AC020558.1, ENSG00000218586, DNAJC14, ENSG00000264538, ZFR, AL442125.2, IGHV1OR15-9, ENSG00000228933, LINC02274, DUSP26, SCFD1, CRABP2,
TRAF4, LINC02757, LINC00612, MLST8, APOBEC3D, ZNF813, H4C8, AC018635.2, LINC01962, AL360268.1, BICD2, NOL6, PIGO, GUF1, FST, NUP93-DT, MED12, CFAP99, BHLHE22-AS1, SRRM2-AS1, LINC01686, CHADL, RABEPK, ENSG00000241690, MIR661,
ZNF821, DHRS4-AS1, GAL, MDM2, THSD7A, NCF4, AL663074.1, AC007249.1, IL16, SPMIP5, BCDIN3D, KCNIP2-AS1, LOC101926907, TMEM268, LGI3, LRRC9, CACNG4, TTLL4, DPM3, LINC00520, KLHL36, NUCB1, CPNE9, AAMP, AC074044.1,
GSTA4, AC017083.1, AC027307.3, SCAND1, LRRC73, AC000067.1, ATP1B4, MT-ND2, UQCC3, MRC2, ENSG00000278991, PDSS2, PPEF1, LOC100421257, EFCAB14, LAT2, TENM4, EMX2, ERBB4, ZNF140, DDHD2, ANXA6, SLC71A3P, ENSG00000186854, STAU2-AS1,
PLEKHG4B, CCDC83, FANK1, DLX5, MUTYH, ZBTB22, ENSG00000280233, PEF1, KCTD3, ZNF608, PSMD3, SERBP1, ARMC8, AC010997.2, MRPL41, PACC1, MIR9-3HG, CCDC183-AS1, KDSR-DT, TTYH2, ENSG00000269859, NPHP3, DSEL-AS1, CLCN7, RIMBP2,
ENSG00000226239, KCNN3, CDHR2, ALKAL2, MAP7, NDUFAF8, ZBED1, SSH3, KRAS, LINC00028, ENSG00000248238, PRKCI, TMEM33, STRIP2, ZNF782, LINS1, ENSG00000279799, ZNF596, KCNK4-CATSPERZ, AC091271.1, VSIG10, EN2-DT, CALM1, ZNF680, KLHL12,
RAET1L, NOM1, ENSG00000267629, NOC3L, RPA2, ZNF692-DT, PHF10, FAM76A, ENSG00000278050, ZNF501, SCIMP, AC009464.1, YEATS2, UQCRB-AS1, SFR1, ZNF746, GGT6, ENSG00000257622, CBR4, ENSG00000267764, AC010761.2, SEZ6L, ENSG00000163602, NFIA-AS2, TWF2-DT,
ENSG00000280331, PARD6G, TRIM33, LOC112268018, RPS2P1, ANKMY1, ENSG00000270976, RNU6-92P, CD19, CSGALNACT2, CELF6, KASH5, LOC107984851, LOC124905134, ZFAND2A, ZNF514, PCDHB6, LBHD1, ENSG00000174840, ENSG00000258774, ARHGEF6, AARS1, FAM66C, WDR18, DTNA,
BMP2, PPIC, PIGO-AS1, ETS1-AS1, NFATC2IP, KIR3DP1, RASAL2, ENSG00000124224, FBXL18, GLS2, ZNF513, MYLK, LUM, KEAP1, TACR2, ARMH4, UNC13B, PCP4, FBXW7, SPTBN2, STARD8, GNG12, ZNF100, GH1, H2AC25,
RN7SL47P, SLFN12, ENSG00000237854, CEP162, TMEM40, GPS1, AC006116.7, LOC101927413, FAM120AOS, ENSG00000282870, RPL30P3, ZNF500, ENSG00000228236, PRDX5, LPAR1, PMS2, ZNF407-AS1, MT-ND5, AL033381.1, IGFBP7, PIK3R1, PLSCR1, DCTN5, SPIN3, PDHA1,
ADAM29, CACNG8, AKAP13, OTUB1, FP565171.1, TM9SF2, MT-TD, SPHKAP, LOC392266, P2RX5-TAX1BP3, CNTNAP5-DT, ENSG00000213430, CFAP46, PKM, SRPRA, ENSG00000228522, ENSG00000266824, DDX18, IFT43, ZNF493, MAIP1, CCT4, MCM2, AL132711.1, ZNF135,
NEK9, MIR575, RALGPS1, ZFP90, ACP6, PRKCE, ENSG00000230157, ENSG00000224366, PGPEP1, PABPC1, KDM5D, FCF1, RILPL1, AGPAT4, KLF15, ENSG00000279122, LSR, MIR550A2, TOP6BL, PGAP2, POU3F3, CBLL1, ACADS, KIAA0319L, SNAPC1,
ZNF83, DDX47, TESK1, RN7SL525P, P2RY8, NXPH3, VPS35, ENSG00000260778, C16orf46-AS1, ENSG00000224933, ENSG00000253227, ENSG00000255236, OTUD4, RMP64, RAB28, AC247036.1, AP1B1, ENSG00000250536, LOC100420385, ENSG00000283619, GALC, ZNF397, PDLIM2, CCDC141, MAD2L2,
AFAP1L2, FMN2, SSTR3, KCNH1, MBOAT7, ENSG00000272865, ENSG00000269054, RPS19, GLMP, AL138831.1, CA5B, TNRC6C-AS1, AC010271.2, AP3S2, NDUFB8, CSTF2, AC106739.1, PIWIL2, DNAJC24, BST2, RARB, DPH6-DT, ZNF616, C8orf88, ZNF566-AS1,
ZNRF3, PMVK, PSMG4, SNORD32A, HERC5, RPL12P37, ENSG00000283390, MYD88, VANGL1, THUMPD3-AS1, VEGFB, ENSG00000265907, PPIG, DLG5, RP2, RBBP8, IGLC3, ZNF699, ACY3, BTRC, LIPH, H1-0, TCF15, RNF175, LOC100131041,
ENSG00000278982, AC119677.1, MRPL16, SEPTIN1, ENSG00000251279, NOXA1, ENSG00000273062, MTA3, USP6NL, SNORD26, ZNF8-ERVK3-1, ST3GAL3, MIR194-1, ENSG00000237073, MCM9, ENSG00000229498, ENSG00000280041, MAFTRR, AC102941.1, RPTOR, AP000350.5, ENSG00000172974, ENSG00000272869, HNMT, HSPA5,
MCRIP2, ENSG00000265698, AC007991.2, ZNF786, TAF3, GAN, AC024075.3, RGS2, FKBP10, SAXO4, MRPS31, AGL, RBM5, SGK2, LRRC61, ENSG00000258011, ACSS1, TRIM27, CARMIL1, ENSG00000259717, Z95114.4, IFT52, ENSG00000267740, AKIP1, LRRC56,
ENSG00000279086, VAMP4, MCM8-AS1, LINC02945, AC090912.1, R3HDM4, HECTD3, MIR4487, CCDC150, RASSF3, MCFD2-AS1, ENSG00000233672, LINC01943, CEP95, SMAD9, NCOA7, PTH1R, ENSG00000258404, ZNF485, TRMT13, TMEM41A, ENSG00000276185, MANCR, ENSG00000260170, TRGJP2,
KIAA0825, LRRTM1, TPI1P2, ENSG00000260007, ENSG00000236519, ENSG00000283627, AIPL1, RBM4B, GRWD1, NAGA, ZCCHC24, FBXO43, AC003965.2, SGIP1, LOC100288637, AC139149.1, YIF1B, ENSG00000226945, ENSG00000241098, ABCA4, AP002433.1, PTPRD, KAT2B, PTGIR, AL132712.1,
ZNF837, APCDD1, NOMO1, LINC00926, LOC101929470, MRFAP1L1, FIG4, NCAPD2, ZNF350, ENSG00000167807, ENSG00000272969, NUDT16, RN7SL555P, SEC23A-AS1, THBS4, AL033381.2, AL354919.2, CKLF, SH3GLB2, AC254629.1, ENSG00000280238, ENSG00000205794, EIF5, SATL1, KTN1-AS1,
NRP2, TLR4, PRDM4, TBC1D30, GCC2, ENSG00000253981, NEMP1, GRPR, RHEB, CTTNBP2NL, LNX1-AS2, ITGA9, SHISA3, NQO1-AS1, AMHR2, AC084018.1, LSP1P4, IGLV4-69, ENSG00000064489, ENSG00000224807, RPL34P5, SMCO2, RNA5SP245, ENSG00000255513, CYRIB,
MYO5A, PMPCA, NDUFAF4, NOTCH1, ENSG00000228956, ZNF99, FRS2, LOC102724624, LOC105372295, IRF8, SEMA4A, ENSG00000236056, AC106732.1, HIGD2B, MRPS9-AS2, AL109945.1, ENSG00000255318, RPS6P17, AC092431.1, ADPRM, BEX1, RHOXF1-AS1, GNMT, ATP9A, SSBP1,
HNRNPM, CERK, FOXO3, NUDT11, MRAP2, TSC1, MITF, TRPC4, S100A3, SNAPC2, GRHPR, TMEM186, RREB1, DDX3P2, PRIM2, RNA5SP75, CDK16, AL445190.1, ENSG00000239793, INKA2-AS1, ENSG00000248884, NT5DC2, CZIB-DT, PSMC4, CT75,
MIR4783, TRIM35, PTPRJ, BCL2, ENSG00000234020, DAPK2, MINCR, AC068418.2, MAFG-AS1, SHC4, ENSG00000230658, CLCN4, FAM174A, LOC441711, CHCHD6, ENSG00000231154, EXOC3, PRTG, MYO9B, AL162171.1, IGFBP5, ENSG00000267582, ENSG00000226933, PRDM2, F2,
CROCC, DNASE1, ACVR2B, EMC1-AS1, FMC1, SNRPF, AL117335.1, AC011445.1, AHNAK, ENSG00000279430, ENSG00000253688, ATP2C1, ZNF266, B4GALT4, ENSG00000258529, CEBPB, MAPK6, SWAP70, GHRLOS, ENSG00000251445, NME9, WDFY4, LOC124906381, MARK4, ENSG00000234142,
ENSG00000258086, ENSG00000233877, DPYSL2, OR11L1, RAB6C-AS1, TCTN2, SNRPA1-DT, ANKRD6, ZKSCAN8, KLF17P2, TNFSF4, ENSG00000232848, PHLDA1-AS1, RNU7-60P, MARCHF3, AL390866.1, MIR5583-2, ANKRD29, ENSG00000275121, ATP1B3, UQCRB, LINC01443, SLC4A8-AS1, TMEM210, N4BP1,
HELZ2, AL023806.1, UTY, HSD52, MYOM2, CAMK2N2, ENSG00000223528, LDHD, APOE, SRRM3, NOD2, VPS33B, AL590787.1, ENSG00000238286, FGF13-AS1, PRKCG, ENSG00000279035, KCNT1, CNIH2, LINC02569, CT62, FGF5, GON4L, APPBP2, C3orf18,
MYCBP2-AS1, AC005614.1, TAF9, FBXL19-AS1, LINC01128, CLK2, C4orf50, SEPHS1P6, FOXN3, RXYLT1, ATP6V0D2, LOC124900256, CLIP4, DNAJB11, HSD17B7P2, ALX4, ENSG00000253702, ENSG00000203546, TIMM22, MIXL1, AL355490.2, AC009320.1, DDX11-AS1, TMEM71, PRRT2,
ENSG00000274892, ENSG00000265356, RNU6-678P, NLRP7, NSD3, RHEBL1, AC084211.1, RGS5, ACAP2, DALRD3, MZT1, RIPK2, C17orf75, HOXB4, LSM8, HSD17B8, RNU6-645P, FDX1, ENSG00000260678, ZNF511-PRAP1, ZNF473CR, SMG1, TRIM41, ENSG00000225727, WDR20,
ENSG00000235013, DCHS2, AC068473.5, ENSG00000250299, AC104564.4, ENSG00000262560, ZNF48, KPNA4, YRDC, RNU4-71P, LOC124903931, RNA5SP214, ADARB2, ENSG00000222174, ADPRHL1, LOC105369147, SIAH3, ENSG00000272170, USP34-DT, RAD52, TTC4, DLEC1, GNG4, TRIM15, LPAR5,
PPT1, CSPG4, RNA5SP532, ELOB, MOV10, CLK4, BCL2L12, ZNF544, SLC13A4, C1S, ACYP2, ENSG00000226419, FCER2, AC008080.3, HIPK2, AL353052.2, TAPBP, PPP1R3C, GBA1LP, PLCXD2, ENSG00000223635, FHIP1B, CARD10, AC090739.1, NMB,
AL645608.8, LGALS3, CCM2, PRICKLE2-DT, TMEM250, ADCY8, AC005096.1, ENSG00000267396, ARID5A, RHOF, LINC01347, CDHR3, ENSG00000258982, SLC2A10, FABP6, TMPRSS4, AL049569.1, CLPP, AIF1L, CNOT6, MIR4795, ADPGK, OTULIN-DT, PICALM, ENSG00000280143,
TMBIM6, ENSG00000267595, SMKR1, ENSG00000255045, NDUFB9, TEAD2, ENSG00000230039, MYO9A, TGIF2LX, ENSG00000271119, PEX13, NKX2-3, LINC00324, RAB4B, RNU6ATAC, CAPN2, ZFAT, ACP7, GLCE, RNF207, ATP5MF-PTCD1, AC106795.3, CYP4F12, AC005523.2, OAZ2,
SDCBP2, AC090181.2, SNAPC4, ENSG00000263146, RN7SKP192, U91324.1, ENSG00000235911, AC069503.1, ENSG00000273179, IRF2, CNNM4, CLXN, CDKN1B, MIR659, AP003064.2, IKZF1, SDC3, SLC6A12-AS1, ENSG00000251450, GLIDR, HORMAD2, SNRNP40, ZNF691-DT, LGALS8-AS1, HLA-DOA,
RNU6-237P, NFE2L3, NKX2-6, AC067750.1, AP000547.3, SLC68A1, PNN-AS1, ENSG00000250692, LOC100421775, MERTK, NAA60, ANKRD34A, ARHGEF17-AS1, FBXO4, AC135050.1, AC087477.5, TRIQK, SMO, TM7SF2, MACROH2A1, JAGN1, PSME3IP1, ALK, ZFAS1, AP003900.1,
ENSG00000257135, PPARGC1B, RNU11, APAF1, ENSG00000258186, ATP8B1, DNAJC16, AL662844.4, IFIT2, ASF1A, ALYREF, IGF2BP3, GPHRA, LINC02716, YTHDF3, ENSG00000247570, MSC, THAP6, SLC7A2, TLCD4-RWDD3, SLC35A5, STOX1, BECN1, PATJ, LOC100128770,
LRTM2, RNA5SP19, ARHGEF2-AS2, ENSG00000253120, RPSAP31, LTO1P1, FRY, PTS, TEF, TWF1, NASP, FAM86C1P, ENSG00000279988, AKAP19, THAP4, AC083880.1, N4BP2L2, MIR4441, LRCH3, SMAP2, SP100, AC023347.1, HRAT17, AL671710.1, ZNF518B,
SNORA48, MGST1, AC027796.1, VKORC1L1, ZFP36, AP003071.1, LONRF2P1, RHOT2, BBIP1, SLC26A2, ENSG00000151611, PON3, FOXO1, FCHO2, TMEM78, RWDD4, PECR, ZNF431, ZSWIM2, NDUFA5, DUSP1, RFXAP, ENSG00000277966, AGBL1, CACFD1,
TRDN, ENSG00000235944, ENSG00000255270, LINC01944, BET1, TBR1, ENSG00000237099, AC015712.1, RSPO2, HSPG2, ANKRD20A3P, ENSG00000279942, HLA-DPB1, ZNF101, ANAPC11, CUL9, CERT1, KBTBD7, INTS6-AS1, STYXL1, ZNF141, MXRA8, ALDH1B1, PNN, AUTS2,
ALKBH3-AS1, TMCO5A, AL353732.1, TCEAL4, YLPM1, LARGE2, BOLA3-DT, ENSG00000226864, PKN1, UQCC5, PTGES2, PHLDA2, ENSG00000283228, PRPH, SAYSD1, ENSG00000178081, CRTAP, LINC01074, SDK1, AC034154.1, KLHL9, ACLY, ZNF540, ENSG00000278977, TMIGD1,
PLA2G4C, MMP3, TAF9B, RNA5SP44, CNIH1, FER, CCDC89, AC034206.1, CXXC5-AS1, MTMR11, ZSWIM4, TMEM161A, LINC01564, ADIRF, ABCC12, ENSG00000226142, CADM2, RAX, MIR3936HG, IGFBP2, HM13, PLAGL1, AP001442.1, ZNF805, DSC2,
EPSTI1, ENSG00000234426, GTPBP3, ANAPC4, ENSG00000271980, H2AC16, ENSG00000262302, TMEM253, SH3GLB1, ENSG00000255292, FLJ30679, ENSG00000259066, ANKUB1, AC140725.1, LRP6, MVP, RPL10A, TMEM25, MPST, TRAF3IP3, AC123595.1, ZYG11A, ENSG00000259300, ZNF560, FAM162A
